Organism: Homo sapiens
Source: ChEA3 tissue library, skin
Content: genes co-expressed with the factor in samples of this tissue

Co-expressed genes (300):
AP001258.5, CTC-512J14.1, MKRN6P, TRAJ23, PRR13P1, RNF17, AC005838.2, RP11-344N17.11, CTD-2233C11.3, ACRV1, MTCO3P19, RPL23AP63, RP11-79L9.2, PHB1P4, SLC25A6P5, COX6CP11, CTD-2207L17.1, EXOSC3P2, RP4-800M22.4, DDIAS, ALG1L11P, HMGB3P26, RP3-363L9.1, RP11-510N19.2, RP11-471L13.3,
RP11-253I19.4, HMGB3P30, OR4X2, RP11-175G14.2, RPL31P47, CYCSP55, LYPLA1P1, MTND1P15, OGG1, RP4-777G9.1, CALHM3, RP11-501C14.7, ZNF132, RP11-318C24.1, ERAS, RPSAP64, CPA6, RP11-493L12.6, RPL12P7, CH17-39B16.5, RP11-680H20.1, ATP5MFP3, RPS10P18, RP11-188I24.1, TMED6,
HMGN1P26, RPSAP59, RP11-298A10.1, CYCSP4, EEF1DP7, AC006116.27, AC079741.2, MB21D2, P2RX6P, RP11-90H3.2, RP11-927P21.8, SNX18P7, AMZ1, AASDHPPT, RP11-345J4.6, ZDHHC20P1, AC073325.2, ADAM18, CROCCP4, CTD-2195M18.2, CTB-10G5.1, CTD-2290P7.1, ALG1L1P, CTD-2017D15.1, HPR,
HMGB1P30, CTD-2533K21.1, ITPRID1, RP11-504G3.4, ASNSD1, RP11-626A5.2, RP11-69M1.4, RP11-328J14.2, AC073410.1, AC005255.3, BSNDP4, EXOSC8, DNAJC19P9, HMGB1P14, MTND4P32, BSNDP2, WBP1LP8, GLUD1P6, RPL23AP70, CTD-2012J19.2, PCMTD1P7, AC074141.1, RP11-766H1.1, MRPL35P1, BCS1L,
RP11-266L9.6, API5P2, RP11-621H8.1, PALB2, HMGA1P3, PSMB3, RP11-137L10.5, CCDC181, RGS9BP, RP11-571E6.4, THUMPD3P1, CTA-292E10.7, RPL7L1P9, SNRPEP5, LL0XNC01-116E7.4, RPL22P22, MMEL1, SEPTIN4, AC073150.6, AC114737.3, RPL5P21, GPHA2, TUBAP1, AC007237.2, RP11-63K6.4,
RP11-88E18.1, MED30, SLC25A6P1, UBA52P7, CTC-329H14.1, RAP1AP, RP11-101P17.14, DOLK, AC079150.2, PRPS1P2, ACTB, AC008065.1, RP11-1259L22.2, RP11-686D22.6, EIF4EBP1P1, SFTA3, CTD-2576D5.2, AC008069.2, HEPN1, RCBTB2, BMERB1, RP11-301G23.1, PSMD11, RPS23P5, PHB1P14,
PUDP, PAK1IP1, AC109815.2, AC007228.8, UBE2Q2P10, BCCIP, LTV1, TGIF2, VCF1, GOLT1B, MTND4LP9, C2orf15, KLHL10, ASLP1, RP11-361A23.2, SF3A3, RPL12P6, CFL2, RP11-1042B17.2, RP11-410C4.1, PLCZ1, ARPC1A, RP5-882O7.4, FAM53A, RP11-1084J3.1,
OSTCP6, RP11-215A19.2, PROS2P, RP1-223D17.1, RP11-254G11.1, RP11-266E8.2, PSMC3IP, GYG1, MRPL13, RP11-405L18.4, SNRPEP2, CTBP2P3, PRDX6, UHRF1, TMEM126A, SLC7A5P2, RP11-76N22.1, RP11-351I24.3, RP11-10G15.4, CH17-13I23.3, FABP5P5, RPL30P12, ATF1P1, C11orf58, RPL21P38,
TRMT61B, MRPL39, TRPC4, AC002069.5, MTATP6P19, EMC4, CDC123, PMS2P1, GON7, RP5-1142J19.2, HPF1, AC009237.17, AC009238.7, EIF2D, SMCO1, RBMXP4, RP11-133N21.7, COPS5P1, NT5CP1, PTCD2, AP000351.3, ST13P5, CNN2P1, AC006195.2, SCFD2,
TMOD4, RP11-551L14.8, CYCSP23, GPN1, RP11-844G16.1, BCAT1, GAPDHP22, RP13-1056D16.2, KDM8, C12orf75, NOL8, NDUFAB1, STX8, AHCYP7, RPL18AP14, IK, TYW1B, RPP40, MRPL14, RP11-193H5.2, CTB-88F18.3, CHAC2, GLRA1, SBNO1, ZNF451,
ZGLP1, RTF2, POLR3F, MRPL18, RPLP1P11, APEX1, RP11-397P13.7, ZNF230, GPAA1P1, TIMM22, CTD-2347I17.1, AC092933.3, NPM1P13, TPI1, NOAZFP, DNAJC17, SERF1B, ABHD14B, RP11-592H6.3, RP11-467L19.11, SDHAF2, OSGIN1, SNX29P2, GS1-531I17.2, APOO,
LSM5, ALG1L12P, SRPRB, SNU13, XRCC6P1, TMEM106C, ARPIN-AP3S2, LMAN2L, HMGN2P28, PSMB7, PIGH, TOMM5, CAMK2N2, STARD3NL, HMGB3P11, DRG1, NUDT1, USP41P, RPS26P31, LDHA, MRPL36, RPL37P15, AC002519.6, CYCSP25, YWHAZP6

Transcription factor: ZNF30 (zinc finger protein 30)
